peptidylglycine monooxygenase activity
Xenopus laevis, Gene Ontology annotations

Catalysis of the reaction: peptidyl-glycine + ascorbate + O2 = peptidyl(2-hydroxyglycine) + dehydroascorbate + H2O.

Identifier: GO:0004504
Synonyms: peptidylglycine 2-hydroxylase activity
Parent terms: is a oxidoreductase activity, acting on paired donors, with incorporation or reduction of molecular oxygen, reduced ascorbate as one donor, and incorporation of one atom of oxygen
Aspect: molecular function
Evidence codes: IEA electronic annotation

Genes annotated directly (2):
- pam.L (peptidylglycine alpha-amidating monooxygenase L homeolog): enables, IEA
- pam.S (peptidylglycine alpha-amidating monooxygenase S homeolog): enables, IEA
